Organism: Homo sapiens
Source: Alliance of Genome Resources disease annotations
Evidence codes: IAGP association of genotype and phenotype; IEA electronic annotation

Associated genes (1):
- SPTLC1 (serine palmitoyltransferase long chain base subunit 1): implicated, IAGP | implicated via orthology, IEA based on LCB1 (Sce), Spt-I (Dme)

Disease: hereditary sensory and autonomic neuropathy type 1A
A hereditary sensory and autonomic neuropathy type 1 characterized by onset of sensorimotor axonal neuropathy in the first or second decades of life that has material basis in heterozygous mutation in the SPTLC1 gene on chromosome 9q22.
Identifier: DOID:0070152
Synonyms: hereditary sensory and autonomic neuropathy, type IA; hereditary sensory and autonomic neuropathy type IA, severe; hereditary sensory and autonomic neuropathy type I, severe; hereditary sensory neuropathy type 1A; hereditary sensory neuropathy type IA; hereditary sensory radicular neuropathy, autosomal dominant, type 1A
Parent terms: is a hereditary sensory and autonomic neuropathy type 1
